Organism: Mus musculus
Source: Gene Ontology annotations
Aspect: biological process
Evidence codes: IMP mutant phenotype

Genes annotated directly (1):
- Lhfpl4 (lipoma HMGIC fusion partner-like protein 4): involved in, IMP PMID:29742426

Further genes annotated to more specific terms (4):
Cbln1, Clstn3, Sema4a, Sema4d

GO term: regulation of inhibitory synapse assembly
Any process that modulates the frequency, rate or extent of inhibitory synapse assembly.
Identifier: GO:1905702
Synonyms: regulation of inhibitory synapse formation
Parent terms: is a regulation of synapse assembly
Regulates: regulates inhibitory synapse assembly
Child terms with annotated genes: negative regulation of inhibitory synapse assembly (1); positive regulation of inhibitory synapse assembly (3)
